# NF-kB is activated and signals survival

Organism: Homo sapiens
Source: miEAA, miRPathDB Reactome mature

microRNAs (18):
hsa-miR-130a-3p, hsa-miR-130b-3p, hsa-miR-146a-5p, hsa-miR-146b-5p, hsa-miR-199a-5p, hsa-miR-301a-3p, hsa-miR-301b-3p, hsa-miR-363-5p, hsa-miR-3666, hsa-miR-4295, hsa-miR-454-3p, hsa-miR-488-3p, hsa-miR-651-3p, hsa-miR-653-5p, hsa-miR-6716-5p, hsa-miR-6730-5p, hsa-miR-6745, hsa-miR-877-5p
